Organism: Homo sapiens
Source: Harmonizome
SNP-phenotype associations curated by ClinVar users from various sources

COQ8A (Spinocerebellar ataxia, autosomal recessive 9)
TRIOBP (Deafness, autosomal recessive 28)
RASGRP2 (Bleeding disorder, platelet-type, 18)
PGM3 (Hyper-IgE syndrome)
POC1B (Cone-rod dystrophy 20)
PROK2 (Kallmann syndrome 4)
GJA1 (Oculodentodigital dysplasia; NT MGI. (Human Disease Ontology, DOID_0060291))
TNXB (Ehlers-Danlos-like syndrome due to tenascin-X deficiency)
TMEM231 (Meckel syndrome, type 11)
UNG (Immunodeficiency with hyper IgM type 5)
ALDH1A3 (Microphthalmia, isolated 8)
EPCAM (Diarrhea 5, with tufting enteropathy, congenital)
F2 (Hereditary factor II deficiency disease)
PDSS2 (Coenzyme Q10 deficiency, primary, 3)
MLH1 (Lynch syndrome II)
ETFB (Glutaric acidemia IIB)
TSEN2 (Pontocerebellar hypoplasia type 2B; NT MGI. (Human Disease Ontology, DOID_0060268))
FGFR3 (Camptodactyly, tall stature, and hearing loss syndrome)
SCN2A (Early infantile epileptic encephalopathy 11)
SLC6A8 (Creatine deficiency, X-linked)
KLHL10 (Spermatogenic failure 11)
PRPS1 (Charcot-Marie-Tooth disease, X-linked recessive, type 5)
SLC2A10 (Arterial tortuosity syndrome; A connective tissue disease that is characterized by elongation and generalized tortuosity of the major arteries including the aorta. (Human Disease Ontology, DOID_0050645))
DPAGT1 (Congenital disorder of glycosylation type 1J)
TTN (Dilated cardiomyopathy 1G)
COL11A2 (Deafness, autosomal recessive 53)
HESX1 (Septo-optic dysplasia sequence)
IHH (Brachydactyly type A1)
TINF2 (Dyskeratosis congenita, autosomal dominant, 3)
ARID1B (Coffin Siris/Intellectual Disability)

Collection: ClinVar Gene-Phenotype Associations
